# Abnormality of the ankle

Organism: Homo sapiens
Source: Human Phenotype Ontology gene annotations

An anomaly of the joint that connects the foot with the leg.

Genes with this phenotype in their diseases (39):
- PTPN22 (protein tyrosine phosphatase non-receptor type 22): Oligoarticular juvenile idiopathic arthritis (ORPHA:85410, frequent)
- TMEM270 (transmembrane protein 270): Williams syndrome (ORPHA:904, occasional)
- COL9A2 (collagen type IX alpha 2 chain): Multiple epiphyseal dysplasia due to collagen 9 anomaly (ORPHA:166002, occasional)
- CD247 (CD247 molecule): Oligoarticular juvenile idiopathic arthritis (ORPHA:85410, frequent)
- STX1A (syntaxin 1A): Williams syndrome (ORPHA:904, occasional)
- EIF4H (eukaryotic translation initiation factor 4H): Williams syndrome (ORPHA:904, occasional)
- ELN (elastin): Williams syndrome (ORPHA:904, occasional)
- SCN9A (sodium voltage-gated channel alpha subunit 9): Hereditary sensory and autonomic neuropathy type 2 (ORPHA:970, very frequent)
- P4HTM (prolyl 4-hydroxylase, transmembrane): HIDEA syndrome (ORPHA:436141, obligate)
- DNAJC30 (DnaJ heat shock protein family (Hsp40) member C30): Williams syndrome (ORPHA:904, occasional)
- KIF1A (kinesin family member 1A): Hereditary sensory and autonomic neuropathy type 2 (ORPHA:970, very frequent)
- TBL2 (transducin beta like 2): Williams syndrome (ORPHA:904, occasional)
- PTPN2 (protein tyrosine phosphatase non-receptor type 2): Oligoarticular juvenile idiopathic arthritis (ORPHA:85410, frequent)
- DYM (dymeclin): Dyggve-Melchior-Clausen disease (ORPHA:239, occasional)
- GTF2I (general transcription factor IIi): Williams syndrome (ORPHA:904, occasional)
- GTF2IRD1 (GTF2I repeat domain containing 1): Williams syndrome (ORPHA:904, occasional)
- WNK1 (WNK lysine deficient protein kinase 1): Hereditary sensory and autonomic neuropathy type 2 (ORPHA:970, very frequent)
- COL9A1 (collagen type IX alpha 1 chain): Multiple epiphyseal dysplasia due to collagen 9 anomaly (ORPHA:166002, occasional)
- BUD23 (BUD23 rRNA methyltransferase and ribosome maturation factor): Williams syndrome (ORPHA:904, occasional)
- RETREG1 (reticulophagy regulator 1): Hereditary sensory and autonomic neuropathy type 2 (ORPHA:970, very frequent)
- NOG (noggin): Tarsal-carpal coalition syndrome (ORPHA:1412, very frequent)
- NCF1 (neutrophil cytosolic factor 1): Williams syndrome (ORPHA:904, occasional)
- ANKRD55 (ankyrin repeat domain 55): Oligoarticular juvenile idiopathic arthritis (ORPHA:85410, frequent)
- PSMD12 (proteasome 26S subunit, non-ATPase 12): 17q24.2 microdeletion syndrome (ORPHA:529962, frequent)
- LIMK1 (LIM domain kinase 1): Williams syndrome (ORPHA:904, occasional)
- NTRK1 (neurotrophic receptor tyrosine kinase 1): Hereditary sensory and autonomic neuropathy type 4 (ORPHA:642, occasional)
- METTL27 (methyltransferase like 27): Williams syndrome (ORPHA:904, occasional)
- BAZ1B (bromodomain adjacent to zinc finger domain 1B): Williams syndrome (ORPHA:904, occasional)
- CLIP2 (CAP-Gly domain containing linker protein 2): Williams syndrome (ORPHA:904, occasional)
- IL2RB (interleukin 2 receptor subunit beta): Oligoarticular juvenile idiopathic arthritis (ORPHA:85410, frequent)
- IL2RA (interleukin 2 receptor subunit alpha): Oligoarticular juvenile idiopathic arthritis (ORPHA:85410, frequent)
- GDF5 (growth differentiation factor 5): Acromesomelic dysplasia, Hunter-Thompson type (ORPHA:968, very frequent)
- BPTF (bromodomain PHD finger transcription factor): 17q24.2 microdeletion syndrome (ORPHA:529962, frequent)
- VPS37D (VPS37D subunit of ESCRT-I): Williams syndrome (ORPHA:904, occasional)
- STAT4 (signal transducer and activator of transcription 4): Oligoarticular juvenile idiopathic arthritis (ORPHA:85410, frequent)
- FKBP6 (FKBP prolyl isomerase family member 6 (inactive)): Williams syndrome (ORPHA:904, occasional)
- GTF2IRD2 (GTF2I repeat domain containing 2): Williams syndrome (ORPHA:904, occasional)
- RFC2 (replication factor C subunit 2): Williams syndrome (ORPHA:904, occasional)
- COL9A3 (collagen type IX alpha 3 chain): Multiple epiphyseal dysplasia due to collagen 9 anomaly (ORPHA:166002, occasional)

Further genes annotated to more specific terms (169):
AARS1, ABCD1, ACTA1, ADAMTS15, ADGRG1, ADGRV1, ADSS1, AHDC1, ALAD, ALDH3A2, ANO10, ANO5, APC2, ATL1, ATP5F1D, ATP6AP2, C18orf32, C19orf12, CACHD1, CAPN1, CAPN3, CARS1, CCDC88C, CD40LG, CHMP1A,
CLCN5, COG8, COL10A1, COL12A1, COL25A1, COL6A1, COL6A2, COL6A3, COMP, COQ4, COX18, CPA6, CYP27A1, CYP27B1, CYP2R1, CYP7B1, DAG1, DDR2, DNMT3A, DONSON, DPM1, DST, DYRK1A, EPG5, ERGIC1,
ERLIN1, ERLIN2, ESCO2, EXT1, EXT2, FA2H, FGF13, FIG4, FKBP10, FLNA, FLT4, GABRD, GABRG2, GALC, GBA2, GCSH, GFM2, GJC2, GLI3, GYS1, HACD1, HCN1, HNRNPA2B1, HNRNPH1, HTT,
IDH1, INPP4A, ITGA7, JPH1, KIF1C, KIF5A, KLC2, KLC4, KLHL9, KPNA3, LGI4, LIFR, LMNA, MAFB, MAN2B1, MAP3K20, MAP3K7, MARS1, MFN2, MMP2, MYL2, NDUFS8, NEB, NFATC2, NFU1,
NIPA1, NONO, NSD1, NT5C2, OCA2, ORAI1, PEX1, PEX16, PI4KA, PIGT, PLA2G6, PNPT1, POU3F4, PRRT2, PSAP, PSAT1, PYCR2, RAB18, RAB3GAP2, REEP1, RPL10, RPL17, RTN2, RTTN, RYR1,
SAMD9L, SCN1A, SCN1B, SCN2A, SCO2, SCYL2, SELENOI, SELENON, SGCA, SLC16A2, SLC1A4, SLC32A1, SLC34A3, SLC39A14, SLC4A10, SLC52A3, SMG9, SOD1, SPART, SPAST, SPG11, SPTBN2, SPTBN4, STUB1, STX1B,
SV2A, SVIL, SYNE1, SYT2, TCEAL1, TIMM8A, TNNT1, TOR1AIP1, TPM2, TPM3, TUBA4A, UBA1, UBE3A, UCHL1, VAC14, VARS1, VCP, VDR, ZMPSTE24

Identifier: HP:0003028
Synonyms: Abnormality of the ankles
Parent terms: is a Abnormality of lower limb joint
Child terms with annotated genes: Abnormal ankle morphology (109); Abnormal ankle physiology (79)
